# miR-329-3p/362-3p

Organism: Mus musculus
Source: TargetScan Mouse
Method: predicted from conserved seed matches in 3' UTRs; 8mer sites are usually the strongest, then 7mer-m8 and 7mer-A1

Predicted targets whose best site is 7mer-1a (108):
Kcna4, Adamts9, Mtf2, Zcchc24, Pea15a, Gspt2, Atad1, Faxc, Trip12, Atf2, Col25a1, Trp53bp1, Kcnh5, Kif5a, 1110002E22Rik, Sp4, Ppm1d, Dyrk2, Serbp1, Zer1, Gm17349, Cdk12, Ikzf2, Gabrb2, Gas7,
Cntn3, Arid1b, Ipo5, Pdhb, Lrrc71, Rap1b, Kif2a, Pappa, Arl8a, Sdccag8, Agap1, Fbxo41, Chd5, Casz1, Cltc, Dcx, Tra2b, Rab1a, Matr3, Siah1a, Hnrnpa2b1, Rai1, Mon2, Smarcad1, Nab1,
Pcsk2, Fam168a, Taf13, Tal1, Ankrd17, Alyref, Tln2, Unk, Lbh, Ociad2, Nckap1, Tcea1, Lrp2bp, Elmo1, Trp53inp2, Unc5d, Adcy9, Rnf139, Rbm33, Dennd5b, Mapre1, Pde4dip, Cdc73, Map3k12, Uqcc1,
Phaf1, Strbp, Arsi, Slc8a1, Acvr1, L1cam, Rab6b, Rnf217, Grb2, Pde10a, Rnmt, Zfp281, Slc23a2, Pmepa1, Rnf214, Pten, Ptpn9, Ago2, Ccdc85a, Csnk2a1, Ntrk3, Cacna2d2, Mfsd2a, Thap11, Zc3h7b,
Rgmb, Mrrf, Pcgf3, Vps4b, Pde3a, Atp6v1d, Bcl6, Tceal8

Predicted targets whose best site is 7mer-m8 (136):
- Abca12 (ATP-binding cassette, sub-family A member 12)
- Actr1a (ARP1 actin-related protein 1A, centractin alpha)
- Adam17 (a disintegrin and metallopeptidase domain 17)
- Adamts4 (ADAM metallopeptidase with thrombospondin type 1 motif 4)
- Adra2b (adrenergic receptor, alpha 2b)
- Aff1 (AF4/FMR2 family, member 1)
- Alkbh5 (alkB homolog 5, RNA demethylase)
- Ark2c (arkadia (RNF111) C-terminal like ring finger ubiquitin ligase 2C)
- Atp1a4 (ATPase, Na+/K+ transporting, alpha 4 polypeptide)
- Atxn1 (ataxin 1)
- Bahcc1 (BAH domain and coiled-coil containing 1)
- Baiap3 (BAI1-associated protein 3)
- Bambi (BMP and activin membrane-bound inhibitor)
- Bcl7a (B cell CLL/lymphoma 7A)
- Bhlhe40 (basic helix-loop-helix family, member e40)
- Blcap (bladder cancer associated protein)
- Bmpr2 (bone morphogenetic protein receptor type 2)
- Brd4 (bromodomain containing 4)
- Brd8 (bromodomain containing 8)
- Brwd3 (bromodomain and WD repeat domain containing 3)
- Cadm1 (cell adhesion molecule 1)
- Capzb (capping actin protein of muscle Z-line subunit beta)
- Cask (calcium/calmodulin dependent serine protein kinase)
- Cbln3 (cerebellin 3 precursor protein)
- Ccdc71l (coiled-coil domain containing 71 like)
- Celf6 (CUGBP, Elav-like family member 6)
- Chd7 (chromodomain helicase DNA binding protein 7)
- Cltb (clathrin light chain B)
- Cnih3 (cornichon family AMPA receptor auxiliary protein 3)
- Cpa4 (carboxypeptidase A4)
- Dlgap4 (DLG associated protein 4)
- Dnajc5 (DnaJ heat shock protein family (Hsp40) member C5)
- Dnm1 (dynamin 1)
- Dpysl2 (dihydropyrimidinase-like 2)
- Dpysl3 (dihydropyrimidinase-like 3)
- Drc5 (dynein regulatory complex subunit 5)
- Dtna (dystrobrevin alpha)
- Dusp22 (dual specificity phosphatase 22)
- Efnb1 (ephrin B1)
- Egflam (EGF-like, fibronectin type III and laminin G domains)
- Erc2 (ELKS/RAB6-interacting/CAST family member 2)
- Ergic1 (endoplasmic reticulum-golgi intermediate compartment 1)
- Esrrg (estrogen-related receptor gamma)
- Fam13a (family with sequence similarity 13, member A)
- Fam219a (family with sequence similarity 219, member A)
- Fxyd6 (FXYD domain-containing ion transport regulator 6)
- G3bp1 (G3BP stress granule assembly factor 1)
- Gigyf1 (GRB10 interacting GYF protein 1)
- Glra2 (glycine receptor, alpha 2 subunit)
- H3f3b (H3.3 histone B)
- Hipk1 (homeodomain interacting protein kinase 1)
- Hipk3 (homeodomain interacting protein kinase 3)
- Hoxa5 (homeobox A5)
- Hoxc10 (homeobox C10)
- Igdcc3 (immunoglobulin superfamily, DCC subclass, member 3)
- Iqsec1 (IQ motif and Sec7 domain 1)
- Jup (junction plakoglobin)
- Kbtbd2 (kelch repeat and BTB (POZ) domain containing 2)
- Kcnq1 (potassium voltage-gated channel, subfamily Q, member 1)
- Kcns2 (K+ voltage-gated channel, subfamily S, 2)
- Klf12 (Kruppel-like transcription factor 12)
- Llgl1 (LLGL1 scribble cell polarity complex component)
- Mafg (Maf bZIP transcription factor G)
- Map2k6 (mitogen-activated protein kinase kinase 6)
- Mapkapk2 (MAP kinase-activated protein kinase 2)
- Mcam (melanoma cell adhesion molecule)
- Mdn1 (midasin AAA ATPase 1)
- Mpp2 (membrane protein, palmitoylated 2 (MAGUK p55 subfamily member 2))
- Myf6 (myogenic factor 6)
- N4bp3 (NEDD4 binding protein 3)
- Naa15 (N(alpha)-acetyltransferase 15, NatA auxiliary subunit)
- Nav3 (neuron navigator 3)
- Nhsl1 (NHS like 1)
- Nlk (nemo like kinase)
- Nnmt (nicotinamide N-methyltransferase)
- Numbl (numb-like)
- Ola1 (Obg-like ATPase 1)
- Pakap (paralemmin A kinase anchor protein)
- Pam (peptidylglycine alpha-amidating monooxygenase)
- Pax2 (paired box 2)
- Phb1 (prohibitin 1)
- Phb2 (prohibitin 2)
- Phf21a (PHD finger protein 21A)
- Plcxd2 (phosphatidylinositol-specific phospholipase C, X domain containing 2)
- Pou2f1 (POU domain, class 2, transcription factor 1)
- Prdm16 (PR domain containing 16)
- Prdx2 (peroxiredoxin 2)
- Prpf4b (pre-mRNA processing factor 4B)
- Prr12 (proline rich 12)
- Prr7 (proline rich 7 (synaptic))
- Ptbp2 (polypyrimidine tract binding protein 2)
- Ptp4a2 (protein tyrosine phosphatase 4a2)
- Rangap1 (RAN GTPase activating protein 1)
- Rbfox3 (RNA binding protein, fox-1 homolog (C. elegans) 3)
- Rgp1 (RAB6A GEF compex partner 1)
- Rgs2 (regulator of G-protein signaling 2)
- Rgs3 (regulator of G-protein signaling 3)
- Rimbp2 (RIMS binding protein 2)
- Rnf19b (ring finger protein 19B)
- Sel1l3 (sel-1 suppressor of lin-12-like 3 (C. elegans))
- Sema6b (sema domain, transmembrane domain (TM), and cytoplasmic domain, (semaphorin) 6B)
- Setd1b (SET domain containing 1B)
- Sh3rf1 (SH3 domain containing ring finger 1)
- Sin3a (SIN3 transcription regulator family member A)
- Slc10a4 (solute carrier family 10 (sodium/bile acid cotransporter family), member 4)
- Slc39a10 (solute carrier family 39 (zinc transporter), member 10)
- Slc39a13 (solute carrier family 39 (metal ion transporter), member 13)
- Slc61a1 (solute carrier family 61 member 1)
- Slc6a6 (solute carrier family 6 (neurotransmitter transporter, taurine), member 6)
- Slc8a2 (solute carrier family 8 (sodium/calcium exchanger), member 2)
- Slf2 (SMC5-SMC6 complex localization factor 2)
- Smad2 (SMAD family member 2)
- Socs7 (suppressor of cytokine signaling 7)
- Spata2 (spermatogenesis associated 2)
- Srgap3 (SLIT-ROBO Rho GTPase activating protein 3)
- Srsf4 (serine and arginine-rich splicing factor 4)
- Tada2a (transcriptional adaptor 2A)
- Tardbp (TAR DNA binding protein)
- Tmed9 (transmembrane p24 trafficking protein 9)
- Tnfaip8l3 (tumor necrosis factor, alpha-induced protein 8-like 3)
- Tnrc6b (trinucleotide repeat containing 6b)
- Tob2 (transducer of ERBB2, 2)
- Ube2e3 (ubiquitin-conjugating enzyme E2E 3)
- Unc45b (unc-45 myosin chaperone B)
- Usf2 (upstream transcription factor 2)
- Usp49 (ubiquitin specific peptidase 49)
- Wdfy1 (WD repeat and FYVE domain containing 1)
- Wipf2 (WAS/WASL interacting protein family, member 2)
- Zbtb18 (zinc finger and BTB domain containing 18)
- Zc3h10 (zinc finger CCCH type containing 10)
- Zdhhc18 (zinc finger, DHHC domain containing 18)
- Zdhhc5 (zinc finger, DHHC domain containing 5)
- Zfhx4 (zinc finger homeodomain 4)
- Zfp703 (zinc finger protein 703)
- Zmym4 (zinc finger, MYM-type 4)
- Znrf3 (zinc and ring finger 3)

Predicted targets whose best site is 8mer (58):
- Asxl3 (ASXL transcriptional regulator 3)
- Ppp1r3b (protein phosphatase 1, regulatory subunit 3B)
- Wapl (WAPL cohesin release factor)
- Rtl5 (retrotransposon Gag like 5)
- Snx30 (sorting nexin family member 30)
- Slc24a2 (solute carrier family 24 (sodium/potassium/calcium exchanger), member 2)
- Pde5a (phosphodiesterase 5A, cGMP-specific)
- Gpalpp1 (GPALPP motifs containing 1)
- Megf9 (multiple EGF-like-domains 9)
- Gpc4 (glypican 4)
- Cebpb (CCAAT/enhancer binding protein beta)
- Sema5a (sema domain, seven thrombospondin repeats (type 1 and type 1-like), transmembrane domain (TM) and short cytoplasmic domain, (semaphorin) 5A)
- Map1a (microtubule-associated protein 1 A)
- Krit1 (KRIT1, ankyrin repeat containing)
- Sestd1 (SEC14 and spectrin domains 1)
- Celf2 (CUGBP, Elav-like family member 2)
- Pik3cd (phosphatidylinositol-4,5-bisphosphate 3-kinase catalytic subunit delta)
- Zbtb37 (zinc finger and BTB domain containing 37)
- Tasp1 (taspase, threonine aspartase 1)
- Pde4d (phosphodiesterase 4D, cAMP specific)
- Fxr2 (FMR1 autosomal homolog 2)
- Mgat4a (mannoside acetylglucosaminyltransferase 4, isoenzyme A)
- Lyl1 (lymphoblastomic leukemia 1)
- Cldnd1 (claudin domain containing 1)
- Ptpn1 (protein tyrosine phosphatase, non-receptor type 1)
- Pcdha10 (protocadherin alpha 10)
- Ssh1 (slingshot protein phosphatase 1)
- Rtf1 (RTF1, Paf1/RNA polymerase II complex component)
- Bmerb1 (bMERB domain containing 1)
- Chmp3 (charged multivesicular body protein 3)
- Lats2 (large tumor suppressor 2)
- Bcorl1 (BCL6 co-repressor-like 1)
- Mrps25 (mitochondrial ribosomal protein S25)
- Irf2bpl (interferon regulatory factor 2 binding protein-like)
- Sugp2 (SURP and G patch domain containing 2)
- Vsx2 (visual system homeobox 2)
- Ankrd6 (ankyrin repeat domain 6)
- Nrbf2 (nuclear receptor binding factor 2)
- Fzd5 (frizzled class receptor 5)
- Ppfia4 (protein tyrosine phosphatase, receptor type, f polypeptide (PTPRF), interacting protein (liprin), alpha 4)
- Negr1 (neuronal growth regulator 1)
- Tomm20 (translocase of outer mitochondrial membrane 20)
- Tnfaip3 (tumor necrosis factor, alpha-induced protein 3)
- Hacd2 (3-hydroxyacyl-CoA dehydratase 2)
- Cnot6l (CCR4-NOT transcription complex, subunit 6-like)
- Tent4b (terminal nucleotidyltransferase 4B)
- Kdm5c (lysine demethylase 5C)
- Thrb (thyroid hormone receptor beta)
- Adnp2 (ADNP homeobox 2)
- Pxylp1 (2-phosphoxylose phosphatase 1)
- Csnk1g3 (casein kinase 1, gamma 3)
- Slc43a1 (solute carrier family 43, member 1)
- Shb (src homology 2 domain-containing transforming protein B)
- Akap8 (A kinase anchor protein 8)
- Nceh1 (neutral cholesterol ester hydrolase 1)
- Vamp2 (vesicle-associated membrane protein 2)
- Mgat3 (mannoside acetylglucosaminyltransferase 3)
- Ctdspl2 (CTD small phosphatase like 2)
